# heart formation

Organism: Canis lupus familiaris
Source: Gene Ontology annotations
Aspect: biological process
Evidence codes: IEA electronic annotation

The developmental process pertaining to the initial formation of the heart from unspecified parts. This process begins with the specific processes that contribute to the appearance of the heart field and the arrival of cardiac neural crest to the heart region. The process ends when the structural rudiment is recognizable.

Genes annotated directly (2):
- LEMD2 (LEM domain nuclear envelope protein 2): involved in, IEA
- RBM20 (RNA binding motif protein 20): involved in, IEA

Further genes annotated to more specific terms (7):
BMP4, FOXH1, ISL1, LOC609612, MESP1, WNT11, WNT5A

Identifier: GO:0060914
Parent terms: is a animal organ formation; part of heart morphogenesis
Child terms with annotated genes: heart field specification (6); cell migration involved in heart formation (2)
